Organism: Homo sapiens
Source: Harmonizome dataset GO Biological Process Annotations 2023
Set type: biological process
Association: gene-biological process associations from curated gene annotations
Measurement: association by literature curation

Genes (8):
BMPR1A, DLL4, ENG, NOTCH1, NRG1, RBPJ, TGFB2, TGFBR1

Gene set: ventricular trabecula myocardium morphogenesis
The process in which the anatomical structures of the trabecular cardiac ventricle muscle are generated and organized. (Gene Ontology, GO_0003222)
Link: http://amigo.geneontology.org/amigo/term/GO_0003222
